Organism: Rattus norvegicus
Source: Rat Genome Database disease ontology annotations
Evidence codes: ISO sequence orthology

Genes annotated directly (1):
- Fgfr3 (fibroblast growth factor receptor 3): severity, ISO PMID:30061236

Further genes annotated to more specific terms (1):
- Hnf1a (HNF1 homeobox A)

Disease: tonsil squamous cell carcinoma
A tonsil cancer that has material basis in squamous cells.
Identifier: DOID:0050920
Synonyms: tonsillar squamous cell carcinoma
Parent terms: is a pharynx squamous cell carcinoma; is a tonsil cancer
Child terms with annotated genes: adenoid squamous cell carcinoma (1)
